# regulation of slow-twitch skeletal muscle fiber contraction

Organism: Mus musculus
Source: Gene Ontology annotations
Aspect: biological process
Evidence codes: IDA direct assay; IEA electronic annotation; ISO sequence orthology

Any process that modulates the frequency, rate or extent of slow-twitch skeletal muscle contraction.

Genes annotated directly (2):
- Myh7 (myosin, heavy polypeptide 7, cardiac muscle, beta): involved in, IEA; ISO
- Strit1 (small transmembrane regulator of ion transport 1): involved in, IDA PMID:26816378; IEA

Identifier: GO:0031449
Synonyms: regulation of slow-twitch skeletal muscle contraction
Parent terms: is a regulation of twitch skeletal muscle contraction
Regulates: regulates slow-twitch skeletal muscle fiber contraction
